microRNA set: GO0001574 ganglioside biosynthetic process
Species: Mus musculus
Database: miEAA, miRWalk GO mature

microRNAs (10):
mmu-miR-7b-5p, mmu-miR-149-5p, mmu-miR-301b-3p, mmu-miR-24-3p, mmu-miR-181a-5p, mmu-miR-19b-3p, mmu-miR-17-5p, mmu-miR-26a-5p, mmu-miR-9-5p, mmu-miR-30e-5p
